# renal urate salt excretion (GO:0097744)

Organism: Homo sapiens
Source: miEAA, GO Annotations indirect mature

microRNAs (30):
hsa-miR-10a-5p hsa-miR-142-3p hsa-miR-16-2-3p hsa-miR-181a-2-3p hsa-miR-181a-5p hsa-miR-192-5p hsa-miR-195-3p hsa-miR-212-3p hsa-miR-222-3p hsa-miR-26b-5p hsa-miR-3167 hsa-miR-320a-3p hsa-miR-328-3p hsa-miR-340-5p hsa-miR-369-3p hsa-miR-374a-5p hsa-miR-374b-5p hsa-miR-4496 hsa-miR-4539 hsa-miR-4635 hsa-miR-4724-5p hsa-miR-487a-3p hsa-miR-497-3p hsa-miR-519c-3p hsa-miR-520h
hsa-miR-5692b hsa-miR-5692c hsa-miR-7158-3p hsa-miR-876-5p hsa-miR-889-3p
